Organism: Homo sapiens
Source: Enrichr library Rummagene kinases
Set type: gene sets mined from supplementary tables of open-access papers
Resource: https://rummagene.com/

Genes (31):
- CRMP1 (collapsin response mediator protein 1)
- CCL3L1 (C-C motif chemokine ligand 3 like 1)
- FANCF (FA complementation group F)
- THRA (thyroid hormone receptor alpha)
- APLP1 (amyloid beta precursor like protein 1)
- PPARA (peroxisome proliferator activated receptor alpha)
- CREB1 (cAMP responsive element binding protein 1)
- SETDB1 (SET domain bifurcated histone lysine methyltransferase 1)
- CCL18 (C-C motif chemokine ligand 18)
- MARK3 (microtubule affinity regulating kinase 3)
- CCR5 (C-C motif chemokine receptor 5)
- EEF1G (eukaryotic translation elongation factor 1 gamma)
- RACK1 (receptor for activated C kinase 1)
- DLG5 (discs large MAGUK scaffold protein 5)
- MED1 (mediator complex subunit 1)
- FOSB (FosB proto-oncogene, AP-1 transcription factor subunit)
- CCL4 (C-C motif chemokine ligand 4)
- HNRNPH3 (heterogeneous nuclear ribonucleoprotein H3)
- CCL3L3 (C-C motif chemokine ligand 3 like 3)
- JUN (Jun proto-oncogene, AP-1 transcription factor subunit)
- STAT3 (signal transducer and activator of transcription 3)
- CCL4L2 (C-C motif chemokine ligand 4 like 2)
- CCL3 (C-C motif chemokine ligand 3)
- CCL4L1 (C-C motif chemokine ligand 4 like 1)
- UTP14C (UTP14C small subunit processome component)
- UTP14A (UTP14A small subunit processome component)
- FBH1 (F-box DNA helicase 1)
- SCAND1 (SCAN domain containing 1)
- KAT5 (lysine acetyltransferase 5)
- ATF4 (activating transcription factor 4)
- MAP3K1 (mitogen-activated protein kinase kinase kinase 1)

Gene set: PMC4992865-srep31603-s5.xls-CD8 5-MAP3K1 MAP3K1
Study: PMC4992865
